Gene set: LINC02610
Species: Homo sapiens
Database: Enrichr library lncHUB lncRNA Co-Expression
Set type: genes whose expression correlates most with the named gene across public RNA-seq samples
Resource: https://amp.pharm.mssm.edu/lnchub/

Genes (100):
- ABCD1 (ATP binding cassette subfamily D member 1)
- ACCSL (1-aminocyclopropane-1-carboxylate synthase homolog (inactive) like)
- AGPAT1 (1-acylglycerol-3-phosphate O-acyltransferase 1)
- ALX1 (ALX homeobox 1)
- AP1S2 (adaptor related protein complex 1 subunit sigma 2)
- AP5B1 (adaptor related protein complex 5 subunit beta 1)
- ARL2 (ARF like GTPase 2)
- ARL2-SNX15 (ARL2-SNX15 readthrough (NMD candidate))
- C10orf90 (chromosome 10 open reading frame 90)
- C16orf86 (chromosome 16 open reading frame 86)
- C16orf96 (chromosome 16 open reading frame 96)
- C1orf216 (chromosome 1 open reading frame 216)
- CA14 (carbonic anhydrase 14)
- CABLES1 (Cdk5 and Abl enzyme substrate 1)
- CAPN3 (calpain 3)
- CDK2 (cyclin dependent kinase 2)
- CEP295NL (CEP295 N-terminal like)
- CHCHD6 (coiled-coil-helix-coiled-coil-helix domain containing 6)
- CLCN7 (Cl-/H+ antiporter 7)
- DET1 (DET1 partner of COP1 E3 ubiquitin ligase)
- DIPK1B (divergent protein kinase domain 1B)
- EXTL1 (exostosin like glycosyltransferase 1)
- FAM53B (family with sequence similarity 53 member B)
- FBXO7 (F-box protein 7)
- FLYWCH1 (FLYWCH-type zinc finger 1)
- FNDC10 (fibronectin type III domain containing 10)
- GAPDHS (glyceraldehyde-3-phosphate dehydrogenase, spermatogenic)
- GLMP (glycosylated lysosomal membrane protein)
- GNG7 (G protein subunit gamma 7)
- GPR137B (G protein-coupled receptor 137B)
- GPR143 (G protein-coupled receptor 143)
- GYPC (glycophorin C (Gerbich blood group))
- HPS4 (HPS4 biogenesis of lysosomal organelles complex 3 subunit 2)
- HSPB2 (heat shock protein family B (small) member 2)
- IFFO1 (intermediate filament family orphan 1)
- IGSF11 (immunoglobulin superfamily member 11)
- IRF4 (interferon regulatory factor 4)
- ITPKB (inositol-trisphosphate 3-kinase B)
- KCNAB2 (potassium voltage-gated channel subfamily A regulatory beta subunit 2)
- LGI3 (leucine rich repeat LGI family member 3)
- LRRN4CL (LRRN4 C-terminal like)
- LURAP1 (leucine rich adaptor protein 1)
- LZTS1 (leucine zipper tumor suppressor 1)
- MAD1L1 (mitotic arrest deficient 1 like 1)
- MAP3K11 (mitogen-activated protein kinase kinase kinase 11)
- MC1R (melanocortin 1 receptor)
- MFSD12 (major facilitator superfamily domain containing 12)
- MGAT5B (alpha-1,6-mannosylglycoprotein 6-beta-N-acetylglucosaminyltransferase B)
- MITF (melanocyte inducing transcription factor)
- MLANA (melan-A)
- MMP17 (matrix metallopeptidase 17)
- MOK (MOK protein kinase)
- MPV17 (mitochondrial inner membrane protein MPV17)
- MYEF2 (myelin expression factor 2)
- MYO9B (myosin IXB)
- NCKAP5L (NCK associated protein 5 like)
- NRROS (negative regulator of reactive oxygen species)
- NSG1 (neuronal vesicle trafficking associated 1)
- OCA2 (OCA2 melanosomal transmembrane protein)
- PARVB (parvin beta)
- PAX3 (paired box 3)
- PHACTR1 (phosphatase and actin regulator 1)
- PIK3CD (phosphatidylinositol-4,5-bisphosphate 3-kinase catalytic subunit delta)
- PKNOX2 (PBX/knotted 1 homeobox 2)
- PMEL (premelanosome protein)
- PPT2 (palmitoyl-protein thioesterase 2)
- PPT2-EGFL8 (PPT2-EGFL8 readthrough (NMD candidate))
- RAB38 (RAB38, member RAS oncogene family)
- RENBP (renin binding protein)
- RGS20 (regulator of G protein signaling 20)
- SLC24A5 (solute carrier family 24 member 5)
- SLC27A1 (solute carrier family 27 member 1)
- SLC45A2 (solute carrier family 45 member 2)
- SMIM29 (small integral membrane protein 29)
- SNCA (synuclein alpha)
- SNX8 (sorting nexin 8)
- SOX10 (SRY-box transcription factor 10)
- ST3GAL4 (ST3 beta-galactoside alpha-2,3-sialyltransferase 4)
- ST3GAL6 (ST3 beta-galactoside alpha-2,3-sialyltransferase 6)
- STRADA (STE20 related adaptor alpha)
- SYNGR1 (synaptogyrin 1)
- TBC1D16 (TBC1 domain family member 16)
- TEKTIP1 (tektin bundle interacting protein 1)
- TMCC2 (transmembrane and coiled-coil domain family 2)
- TMEM201 (transmembrane protein 201)
- TP53TG3C (TP53 target 3C)
- TP53TG3D (TP53 target 3D)
- TP53TG3F (TP53 target 3 family member F)
- TPP1 (tripeptidyl peptidase 1)
- TRPM1 (transient receptor potential cation channel subfamily M member 1)
- TRPV2 (transient receptor potential cation channel subfamily V member 2)
- TSPAN10 (tetraspanin 10)
- TYR (tyrosinase)
- VAT1 (vesicle amine transport 1)
- VEGFB (vascular endothelial growth factor B)
- VPS18 (VPS18 core subunit of CORVET and HOPS complexes)
- VPS33B (VPS33B late endosome and lysosome associated)
- WDR81 (WD repeat domain 81)
- ZNF280B (zinc finger protein 280B)
- ZNF749 (zinc finger protein 749)
